# TG02, SB1317

Organism: Homo sapiens
Source: DGIdb

Targets (4):
- MAPK7 (mitogen-activated protein kinase 7): TdgClinicalTrial
- CDK2 (cyclin dependent kinase 2): TdgClinicalTrial
- FLT3 (fms related receptor tyrosine kinase 3): TdgClinicalTrial
- JAK2 (Janus kinase 2): TdgClinicalTrial
